# chaperone-mediated protein folding

Organism: Homo sapiens
Source: Harmonizome dataset GO Biological Process Annotations 2015
Set type: biological process

The process of inhibiting aggregation and assisting in the covalent and noncovalent assembly of single chain polypeptides or multisubunit complexes into the correct tertiary structure that is dependent on interaction with a chaperone. (Gene Ontology, GO_0061077)

Genes (45):
- BAG1 (BAG cochaperone 1)
- CALR (calreticulin)
- CANX (calnexin)
- CD74 (CD74 molecule)
- CHORDC1 (cysteine and histidine rich domain containing 1)
- CLU (clusterin)
- CRTAP (cartilage associated protein)
- CSNK2A1 (casein kinase 2 alpha 1)
- DNAJB1 (DnaJ heat shock protein family (Hsp40) member B1)
- DNAJB8 (DnaJ heat shock protein family (Hsp40) member B8)
- DNAJC24 (DnaJ heat shock protein family (Hsp40) member C24)
- DNAJC7 (DnaJ heat shock protein family (Hsp40) member C7)
- ERO1A (endoplasmic reticulum oxidoreductase 1 alpha)
- FKBP10 (FKBP prolyl isomerase 10)
- FKBP11 (FKBP prolyl isomerase 11)
- FKBP14 (FKBP prolyl isomerase 14)
- FKBP1A (FKBP prolyl isomerase 1A)
- FKBP1B (FKBP prolyl isomerase 1B)
- FKBP2 (FKBP prolyl isomerase 2)
- FKBP3 (FKBP prolyl isomerase 3)
- FKBP4 (FKBP prolyl isomerase 4)
- FKBP5 (FKBP prolyl isomerase 5)
- FKBP6 (FKBP prolyl isomerase family member 6 (inactive))
- FKBP7 (FKBP prolyl isomerase 7)
- FKBP8 (FKBP prolyl isomerase 8)
- FKBP9 (FKBP prolyl isomerase 9)
- FKBPL (FKBP prolyl isomerase like)
- HSPA8 (heat shock protein family A (Hsp70) member 8)
- HSPH1 (heat shock protein family H (Hsp110) member 1)
- P3H1 (prolyl 3-hydroxylase 1)
- PDIA4 (protein disulfide isomerase family A member 4)
- PEX19 (peroxisomal biogenesis factor 19)
- PPIB (peptidylprolyl isomerase B)
- PPID (peptidylprolyl isomerase D)
- PTGES3 (prostaglandin E synthase 3)
- ST13 (ST13 Hsp70 interacting protein)
- TOR1A (torsin family 1 member A)
- TOR1B (torsin family 1 member B)
- TOR2A (torsin family 2 member A)
- TOR3A (torsin family 3 member A)
- TOR4A (torsin family 4 member A)
- TRAP1 (TNF receptor associated protein 1)
- TTC9B (tetratricopeptide repeat domain 9B)
- UNC45A (unc-45 myosin chaperone A)
- UNC45B (unc-45 myosin chaperone B)

Link: http://amigo.geneontology.org/amigo/term/GO:0061077
